CTCF MYOTUBE HG19
Homo sapiens, ChEA3, ENCODE ChIP-seq library

Content: genes bound by the factor in one ENCODE ChIP-seq experiment

Putative targets (1786):
SLC39A10, ARF6, RFXAP, TPST1, UQCRQ, EIF4EBP3, CCDC69, MS4A15, ZNF22, BTBD18, ADAP1, COG6, MRPL17, LPAR1, EXD1, ADPRS, APP, DPAGT1, RND1, AQR, GOLPH3L, GRK4, EXT2, AAGAB, CUL5,
CFAP58, NOM1, PCGEM1, EFHD1, GPR160, TMEM120A, PAK6, TRIM3, LRRC36, FITM2, REEP5, NDUFB11, VEZT, ALG10, ALKBH2, MARCHF7, METTL15, RPL29, KREMEN2, AARS2, CPNE2, BDNF, VCF1, EIF2S2, CIAO3,
TTLL4, RNF7, FIBCD1, MUSK, ARL8B, NOP10, CCDC159, YTHDC2, PTPRE, SNHG1, NSA2, HTR7, NDUFB7, MUS81, MTIF3, TMEM106C, CDH2, ZDHHC16, MKKS, SPART-AS1, GRWD1, CLGN, LRRC71, SYNJ2BP, TPTE2P1,
UBE2L6, NEDD4, HIPK3, ANP32B, NSMCE4A, PCDHB8, HOXC10, PCSK5, ZBTB45, BRK1, SPRY1, SNORD111B, UBL7, RNF146, OLFML3, GLIPR1L1, DPP9, FAM124A, ZNF566, CHGB, BAG1, SLC14A2, ZNF701, ZNF341, MAMLD1,
FOXA3, RPL36A, KCNF1, DUSP11, TXNRD1, KPNA6, SLC46A3, PKN3, HAX1, FAM32A, IZUMO1, IPO5, PROC, NCOA4, ZNF532, HEXIM2, CCBE1, CAMLG, TNFRSF10B, AKAP17A, CAB39L, RHOJ, CIDECP1, NAPB, GPBP1,
ANKRD54, ISCA2, PRR14, MNAT1, BRD7, TBCE, SLC38A4, STRA8, EXOG, PRSS50, HIF1AN, KIF18A, DPH7, DNAAF10, KCTD12, MBTPS2, TYSND1, CSTF3, DENND6B, GDE1, THAP6, ATP6V1D, PRCP, WDR70, RNF123,
GYG2P1, PARP1, CAB39, HSPA5, H4C4, RAB14, PSMG1, F2R, CMPK1, YME1L1, RARS1, CEP120, SLC4A1AP, CHMP5, GCHFR, PLEKHG4, KAT5, SPEF1, ZNF502, ODAD3, PAFAH2, DDOST, SNORD50B, TRIM23, ZNF627,
DACT1, SEMA3G, CATSPERD, TMEM238, LIN7B, ZNF814, ZBTB8A, MAPK14, PCDHGA10, RSPH3, HOXD10, ENPP4, EHMT1, WIPF2, SNORA17A, XPNPEP3, TMOD4, BTBD17, MKNK1, PHAX, BNIP3L, MORF4L2, ZNF776, PIGB, PCDH15,
MRPS2, MOB2, ALDH5A1, RINT1, SPG11, ATXN7L1, DNM1, NKIRAS2, GEMIN4, MAP7, PKN2, POLR2J, PRICKLE2, COPS4, FGFR4, DAB2, DGAT1, SOCS4, HEATR5A, MEAF6, SCML2, RAB8A, PIGF, WFDC10A, ALOXE3,
ARHGAP24, TSC2, TLCD5, TRAF1, RPL26L1, KIFAP3, JAK2, GLB1L3, ADORA2B, PEG10, CEBPA, STEAP1, ALG5, TOM1L1, ANKRD20A11P, UBE2O, HSD3B7, LRIG2, SLC25A38, NMB, COX15, RIMS1, NUP160, HTR1E, TADA1,
SLC25A4, PCDHB2, ZNF585A, PRPF18, SLC19A2, NAA20, PTPN9, CDKN2A, ZNF25, STAC3, STEAP1B, NLE1, ASF1A, SH3RF2, GPNMB, PFDN4, DLC1, STEAP2, GFM1, CELF1, CEP135, CNOT10, EID1, MTHFD1L, MIR484,
EEF1A1, ZNF555, CDC37L1, HECTD2, CATSPERG, HMSD, ZNF391, PPP1R9A, SRRM3, IGBP1, RPS4Y1, RNF6, C1S, SFRP4, ALDH7A1, ZFP64, CLUHP3, TPD52L1, PMPCB, SNORD42B, TINF2, VPS50, SNRPE, AP2A2, YLPM1,
MIR138-1, NADK2, PCDHB18P, POP1, SEPTIN7P2, ZNF808, PPME1, CCDC97, TP53RK, PSMD8, TAF1C, CARF, EXOSC3, C1R, NR2C1, CYP4V2, MTHFS, MRPS31, LUC7L2, HSF2BP, MIR658, BCAS4, MED12L, ABCC10, ZKSCAN8,
ZNF593, FBXO7, RPP30, NDST3, KRTCAP2, MTCH2, TMEM150A, RAB11A, ZNF611, RNF217-AS1, ZC3H6, MED28, ENOX1, EEF2K, PRP4K, RBM45, UBXN2B, FAM3C, INSM2, PCDHAC1, DNMBP, UBFD1, CASTOR3P, SLC25A37, DHFR,
PHKG1, NHLRC1, HARS2, IFI35, NAGK, DPH6, AP3S2, U2SURP, TM2D3, HSD17B11, PDLIM1, NUDT18, SNAR-G1, TOX4, MED22, TXNRD3, RPLP0, PIH1D1, RPL10A, NFKBIA, RBM10, UNC5B, MNS1, LRRTM3, KCTD18,
BOLL, SOX13, PIGC, PHLDA1, MT3, SFTA1P, FHIP2B, CECR3, IER2, AGAP2-AS1, RPL11, PCDHA4, ZCCHC4, ATP6V0E2, PSD3, SLC16A14, VPS37D, NSMAF, NSMCE1, NBN, SCN2A, RPSA, MRPS16, TRIP11, PRPF40B,
ADAM32, LINC01816, GAMT, COQ2, MIR1322, PIGO, ZNF649, OXR1, GLIS3, AAMP, PFDN5, GUSBP4, GEMIN7, TSLIG3C, KCTD16, N4BP2L2, RSBN1L, SRSF4, HYOU1, VPS4A, RPS19, FAM133B, ZFAND4, HCG25, MDP1,
DPEP3, DLGAP1-AS1, SYCE3, DUS2, ZNF354A, NKX2-6, SLC37A4, TRAPPC5, MIS18BP1, ARF4, CDH13, OCRL, SLC9A8, ZNF785, WDR27, MTARC1, TUBBP5, CBLL1, LRIG3, P4HA1, PXYLP1, YARS2, MYH7B, ADAMTS5, DDX20,
CX3CL1, TFIP11, P2RX4, FLT3LG, RNF144A, FHIP2A, FAM225A, CEBPZ, LRWD1, ATP5ME, HARS1, MB, CYP2U1, RETREG2, ABCD2, ZNF548, ERMN, STAG3L4, GOLM2, GYS1, PARVA, LSM11, FBXO34, FGFBP2, PPP1R14A,
MDM2, TMEM221, ERCC5, RNF39, DAPK1, TRO, AMDHD1, ATAD2B, TFPI, TBC1D14, FBXO40, ANKS6, SERINC3, GPRC5B, SMTNL2, ZKSCAN2, FGD6, RNPC3, PIK3IP1, GATAD1, CHAC1, NIF3L1, RPL7A, MIR197, EXTL3,
NSUN6, NIBAN2, ABHD8, CPNE4, XXYLT1, CCDC144A, TIAM1, HS1BP3, AKR1B1, PSEN2, EIF1B, FAM199X, ABCA17P, CEP192, NLRX1, ANGPT2, TESK2, TRIM9, DRC2, UBE2Q2P1, SCAMP2, SCN3A, MTMR9LP, GPKOW, NEFL,
POLR2C, MRPS10, WDFY3, BTN2A1, SH3BGRL, KIAA1191, ALPK3, CRLF3, SNX17, SLC25A51, TTYH1, FSD1L, SCG2, DAZAP2, RBM41, ERGIC2, COG3, ZNF48, RWDD3, CBX3, FRMD4B, ABHD3, NMT2, GPR37L1, ABCE1,
FOSB, LRRC15, APC, TMC7, ADSL, HNRNPA2B1, ZC3H7B, PUS7L, SLC39A6, MICALL1, ZNF786, STARD7, GALNT14, TRMT11, TAFA2, ZC3H12D, FTSJ3, DNMT3B, HS3ST3B1, MOB1B, SOCS2, SNX13, CDCA8, DMAC2, SNORD100,
KMT2E-AS1, FUCA1, ZNF260, DPY19L1, PF4V1, MAP4K5, ASAH2B, KMT2E, TRIM59, BICRA, PDSS2, PCDHGA12, SNORD25, RNASEH2B, DOC2GP, LYPD6, SPARC, PSMG2, PGAM1, METTL2B, ART1, SLC47A2, ZC3H13, NCKAP1, RPL36,
IFI27L2, TRA2B, ZNF425, CADM2, CBLN2, AK5, CCDC149, ZSCAN21, PCDHGA2, CERCAM, SAMD8, WDR33, MND1, SCARA5, NOL9, LANCL1, SCAMP1, XTBD1, RPS17, THYN1, SLC25A18, NFASC, CASP10, TNS3, POLR3GL,
MED15, TMED7-TICAM2, EEF1AKMT2, RPL36A-HNRNPH2, CDC73, CREG2, NCOA3, OS9, TNR, LSM4, POFUT1, TGFBR2, GHITM, HAUS4, TTPAL, MIR1247, ZNF503, WDR41, PBXIP1, INTS3, KCNC1, ZNF554, FA2H, TSG101, HACL1,
MAU2, ARMCX5, MIR22, NFS1, GEM, ICE2, ADAM17, KATNIP, ELMOD1, WIF1, DEF8, TRAF6, PLEKHJ1, ATP6V1C1, LRRC4C, PPP1CA, C1QL4, CCZ1, PGBD2, GTF3C4, VPS25, MTG1, VPS13C, CALHM5, ESS2,
TSPAN6, GINS1, POLR1H, ACKR3, MAT2B, GGT7, VWA2, CCDC90B, SRRT, TNS1, GTPBP10, PPP2R3C, EXD3, MRPS33, PLAAT4, KHDC1, PPA2, RPL38, PPP1R3A, CATSPERT, ANP32A-IT1, UBOX5, CTR9, EIF2B2, OLMALINC,
PNMA1, GALNT15, MIR23A, HGF, AAAS, GTPBP1, NTHL1, FBXL7, SLC25A5-AS1, WDFY2, GMPS, UBQLN4, NFKBIL1, MCFD2, GSTA4, SCML1, DTD1, SYS1-DBNDD2, LAMTOR5, RPL5, ETV1, MED25, PLEKHH3, GTPBP4, LINC00473,
COL6A4P1, SNORD60, NDUFAF4, ANKRD31, SNORD1C, NRIP2, STYK1, WDR4, KDM5A, TGOLN2, ZNF280A, EXOSC8, GOLM1, SNORD50A, RUBCNL, MED18, KAT7, MOK, CLDN1, TPPP3, FAM204A, GRIK4, CSDE1, EXOC6B, TAB1,
MARF1, RNU4ATAC, ODAD1, MIR152, UFSP1, RPL23AP82, AP4E1, KDM1A, BARX2, ZNF79, UBE2Z, HMGB3P1, LENG1, CCDC144CP, CKAP2, PDS5B, MDC1, PPM1K, LHPP, RPS4X, TEN1-CDK3, NABP2, MYO1B, CLDN6, PDHB,
TMED7, NLGN3, TAF13, LIN7C, PDZD9, FANCL, SMPDL3B, CTPS1, GPATCH4, DYNLT5, MRPL23, RNF138P1, PIGK, DCTN1, BOLA3-DT, ACYP2, POLR2F, LINC00466, DET1, MIR3074, CNPY2, MIEN1, SAE1, ENDOG, POLG,
NDUFV1, VDR, TK1, MOB3A, RERG, PCDHB13, PTGR2, MAT1A, HM13, PLPP6, OTUD3, API5, YIPF5, ABL1, FAF1, PCDHGB7, MESTIT1, RNF216P1, ANKRD46, RBM48, SF1, RNF141, USP2, EIF2D, SH3PXD2A,
GLTP, XKRX, IGF1, PPIH, BIRC3, TOMM22, PCDHGC3, CCDC148, RND3, NOL11, ZBED11, TFAM, SYNE2, ARSK, MLNR, DPYSL3, KRT20, KCNV1, C1RL, NASP, UBA6, TMEM192, RNF224, SFI1, MIR155HG,
RCHY1, KANSL2, HNRNPUL1, SNAPIN, PCDHB7, POLR3B, NBL1, ABCA3, ZNF620, SEMA3E, LZIC, HAUS7, WDR12, SH3RF1, PALLD, ANO3, CWF19L2, FAM120AOS, LNP1, SYNJ2BP-COX16, PLXNB3, TRPC4AP, HAUS6, TARS2, NEU2,
ZNF518A, TATDN2, DHRS13, POLH, ASB8, EIF2B4, SLC44A3, SPAG7, CXCL2, ESX1, SGCZ, LCN10, BAK1, IRF1, TCHP, NIPAL3, RELT, GTF2H2C, RSPO2, CHD9, ARMCX5-GPRASP2, KCNJ11, CLU, USPL1, PDS5A,
CGRRF1, UBE2K, DTWD2, FASN, RAE1, UQCRC2, GJC3, MYF5, CLCF1, NAT10, SLC33A2, COXFA4L2, EIPR1, GSTA1, MIR4667, EMC9, STXBP1, TMEM18, ZNF772, PARP3, FAM13A, ZNF114, KCNT1, PPP1CB, AKAP1,
COPS8, SREK1IP1, RRP1B, MIR199A2, FBXW5, ZNF607, SYAP1, RABGGTA, GSTP1, B4GALNT1, ZC4H2, RO60, COMMD8, CYRIB, RSL24D1, RCAN2, EHD2, ATN1, DMD, ERICH6, KRTAP1-1, MOB3B, WSCD2, SLC25A15, DYNC2I1,
ZMYND11, RPS20, MIR449C, TIMCC, DDX17, MYLIP, WNT5A, TBPL1, DAPK3, MRPL18, SPEF2, TTC39B, PPP1R7, AMFR, ANKRD55, TOPORS, SNHG11, FRG1, MED11, LCN8, RPIA, TSNAXIP1, RRS1, FAM47E-STBD1, HOOK2,
DEF6, ABHD5, HDDC3, IFITM2, FBXO46, ITPK1, QRFP, RPS3, DHX34, RSF1, OR51E2, ASCC2, METTL5, STK26, MFSD11, TCTN3, PCDHA6, GPALPP1, MACROH2A2, PDE4A, GPATCH2, DPH2, TUFM, RPS6, NDUFB3,
MEGF10, SCO1, MRM1, MALL, THAP2, TRIP4, UTP25, RWDD4, SH3GLB1, GUSBP1, ZNF530, GSTZ1, NAAA, MIR636, DCLRE1B, NOL7, AP3M2, TOMM7, NEURL3, CGB1, RMDN1, NDUFAB1, HEATR1, UQCRH, CCDC59,
HINT3, SNRNP27, SLC27A2, FAM50B, FBXO43, COPS5, SGSM3, MORN4, ANKRD63, ALAD, ZRANB2, ACTR6, EXOSC1, COMTD1, KLHL3, TNFRSF21, GIN1, DNAJC12, PYGO2, NDUFA1, ZNF266, KCTD19, TMEM242, ZNF335, PCDHB10,
DDX52, LYRM2, POLR2J3, MRGPRF, FLRT3, IRAK4, PSMB4, ADAMTSL5, GGACT, SARAF, NTAN1, BOLA3, TBC1D9B, LYPD6B, NEK4, PBLD, FUZ, IFT46, UTY, CENPF, RRP12, IRAK2, ATG16L2, PCP4, LIMA1,
MYPN, MED4, ITGBL1, TBC1D19, THUMPD3, ANXA7, SMUG1, NOXA1, TLR10, PRAME, MTMR9, TAF6, PLPP3, RRP1, CATSPER4, EPM2A, KIF20B, IRF9, MRPL38, PRDM1, MED17, XYLB, NOSIP, ZNF417, ZNF589,
PSMB5, ANKFY1, RAB24, HSP90AB1, CALB2, KLHL27, THOC2, SLC16A9, PABPC4, ZNF674, EID2, HADHB, POLDIP3, IER3, PLA2G4F, SCAF11, RUFY2, ERLIN2, ADSS2, MIR2277, LRRK2, POLR2H, EPRS1, TSEN15, WRNIP1,
GLUD2, IFT38, WASHC4, HOXC11, SULF2, IER5L, RHOT2, NR4A3, GRPR, ZNF256, BATF2, EPDR1, HSD17B6, ITGA1, SPRYD4, NECAP2, NELFA, B3GALT4, STRADA, FAM161B, PSMD9, TLR1, SNAR-G2, LMBRD1, NBPF10,
SLC6A15, ROR1, IKBIP, CNIH1, CGB2, TUBGCP6, GPN1, FANCI, KLF9, MAN2A1, POLR1F, CAV1, SLC48A1, ZNF398, DDX46, SERGEF, KDM3B, PMEPA1, SILC1, B4GALT3, EIF3G, RASL11B, TRIM61, GAB1, NUDT21,
CRYBB2P1, PELI1, RUFY4, NXPH3, ALKBH5, GDF15, SPOCK1, ARV1, PIH1D2, UQCRC1, GTSE1, OAF, ATAD1, ESM1, ATF6, SF3A3, EARS2, HERC5, DPP8, PDGFD, STX17, PINK1, HTR2A, MRPL58, MELTF,
ZNF282, GALNT4, CNNM3, WBP2, F5, PSAT1, MIR4643, FGF7, BACE1, NUFIP1, SIKE1, RALGAPA1, PIPOX, KIF21A, ITGB3, CDC25B, GPX8, ZNF746, SIRT4, CFAP36, CRACR2A, DENR, CES3, FBXO47, TTC5,
NCOR1, OSBPL6, VPS26C, PARL, MINDY3, RNF216, FASTKD5, NUP43, PRRC2C, SNORA56, BEND3, CRCP, JTB, SHTN1, FAM8A1, COQ10B, CEP63, MAST1, CCDC83, CLUL1, GUCY2EP, COPS2, P2RY2, NKIRAS1, TIPRL,
GFM2, FAM66B, RAB21, POFUT3, IRAG1-AS1, ALAS1, ZNF83, MRM3, SMARCD1, NEXMIF, PRIMPOL, CA13, SSR3, ZNF761, NCBP2, CILK1, VPS36, PPT1, AGBL3, RTL5, FZD7, FAM66C, TSFM, MEST, FAM171A2,
TMEM69, ZNF133, TSSK3, SEPTIN2, DNAJC7, FXR1, TOMM20L, NRTN, MYCBPAP, STAM, ECI1, HINT1, BIRC2, SLC25A48, MAP3K20, HNRNPK, BTN3A2, SRP19, CAPN1, MIR330, HCG11, SAAL1, SNTB1, DMAP1, TMEM106B,
DDX47, SNX3, CDK11A, TTI2, SUPT7L, NAE1, MKNK2, PIGH, IMPDH2, DNMT3A, ABCA15P, BRAT1, ZDHHC1, H2AC15, ZNF615, NUMB, MIR3939, PODNL1, NCKIPSD, NCEH1, SNHG7, CCNT1, MAP1LC3B2, CDKN3, PCDHB12,
TOM1, SCRN2, TSPAN16, SGCE, PCNA, PDCD11, SAMD5, STK17B, IGF1R, BCRP2, TPH2, ZC3H7A, CREB3L4, TAF1D, SRSF3, CCDC28A, CCDC7, BMPER, USP42, SNRPD1, NRBF2, ECD, HIC1, DYNLL1, ALKBH4,
SYNM, IZUMO4, VWA3A, THAP8, CPE, WDR11, JSRP1, POLR2J4, CARD8-AS1, ZNF180, HSPA2, CSRP1, SLAIN2, RPRM, SORL1, ANKRD1, MCM3AP-AS1, SH3BGRL3, OR2L13, HADHA, ANGPT4, METTL2A, CRYZL1, SYS1, CFAP251,
KAT6B, GATM, FXR2, SNORD52, PLA2G3, YDJC, MIR23B, MRPL34, ACTL8, RNGTT, BECN1, ZNF783, TBCA, SIRT7, DHRS7, DNAJC1, CPEB3, AGFG1, TNNT3, TMEM44, GUCY1B1, ATP6V1G2, PPP6C, SUMF2, PNPLA4,
LINC00254, ROMO1, RNF34, TUBB2A, RPP14, CIB2, UTP6, FKBP14, LPGAT1, RP9P, CREM, TPGS2, SNRNP40, MAN2B2, COMMD6, CD80, NUCB1, TMEM116, PPIF, PDGFB, MICAL1, TMEM33, TUBGCP5, BACE2, ASB16,
GPR156, TMCO6, LMBR1L, ADRA1B, KITLG, SEC24D, ATG16L1, NOB1, FBXO6, FAM131C, GDPD1, FNTB, TLN2, MIR130A, CD82, NMUR1, TMEM272, AZI2, HYCC2, IDH3G, LMO1, UBAC2, PCYT1A, EIF2S1, DYNC1I2,
ACCS, RACK1, BDH2, AURKAIP1, GNL2, POLR3E, IQCH, IFFO1, CDK20, USP25, HOMER1, TTLL1, GPRIN1, APBB2, KIZ, SMCP, RPL7L1, ULK2, INTS1, HMGN5, PTP4A2, GNAS, PKIG, REXO2, AANAT,
COMMD2, FRS3, ZDHHC5, UBE3D, OGFRL1, FRY, ZSWIM1, ALKBH3, SNORD116-16, RASGEF1C, TWSG1, IBA57, TP53I11, EIF2AK3, TMT1B, IQGAP2, RIT1, ENOSF1, RPS15, FXN, LCAT, TMBIM1, ZKSCAN7, MAP3K6, ZNF767P,
RNLS, MTMR6, RNF113A, VGLL2, CALCRL, TRAPPC11, C2CD4A, ZNF221, PRDX5, ITGA10, MMAA, BLOC1S4, MELTF-AS1, FHIT, BBS5, VPS8, CD274, PSMD5, ESCO1, CEP57L1, MAPT, SLC30A5, HBQ1, GBA1, TRIM14,
CYB561D1, TSC22D3, PPIL3, WRAP73, KLHL24, NPPC, PRKCG, PIR, CDS2, TRAM1L1, NMNAT1, SMPD2, CUX1, HTT-AS, FABP3, SLC60A2, ZBTB41, PSMA3, BTC, HJV, TSPEAR, MYO18A, CBR4, RUSC2, PAIP2,
CCDC63, ABCB7, ECHDC2, ILF2, PCDHB5, MIR4514, SGK1, TLE3, RBM34, PCDHGA11, UNC79, HS3ST1, ATP11C, PKNOX2, ZFC3H1, N4BP2, SSBP1, R3HCC1, DUSP12, ANKRD18DP, IDH1, CASP3, NDUFA7, RAB6A, HMOX1,
TMED3, TRIM52, ABHD6, OGFOD1, CHCHD5, ZNF268, CD24, DIAPH2, OXTR, RPL9, ZFAND5, SRGAP3, GOT2, MARCHF5, INO80D, GRAMD1C, ZCCHC9, KY, NHSL1, HSPH1, POFUT4, ANKRD44, GGNBP1, CPSF1, AADAT,
MIR100HG, EP400, SAMD15, COQ10A, MIR27B, PTPRU, DOP1A, APBA3, CASP2, ITGA6, PSMD6, GTF2H2C_2, BMP2K, ROR2, MMP10, SLC25A22, GPCPD1, ZNF697, PRECSIT, HLCS, PPP1R37, NOC3L, UBR3, SLC61A1, TLR6,
LRRC59, THUMPD1, PDK2, ZNF821, PDRG1, ZNF560, LIPG, FAM149B1, H1-1, NIPBL, MAGT1, SNUPN, RYBP, ESPL1, CALR3, CDC123, RFESD, CAMK2D, CLTB, SLC25A44, FBXO4, ACOT13, USP15, GAPVD1, SV2B,
LRRC8C, LIX1, BCAR3, ZSCAN12, CCDC77, EID2B, AMT, VIRMA, MREG, LAMA2, PRSS30P, THEM5, KLHDC2, ST3GAL5, PCDHA7, LINC00323, L3MBTL2, GPSM2, ZNRF2, TLCD1, UBR2, EEA1, ARNT, CDC27, ZNF594,
SCAF8, CXCL3, DCUN1D4, EI24, JUNB, RBPJ, SNRPB2, SYN1, RPS3A, MYSM1, GALNT16, RIF1, ABR, TMEM51, YKT6, ZNF691, TXLNB, RAB1A, TEN1, ANXA2P2, CRBN, MYBPC1, CDC50CP, SLC19A1, RAD51D,
RBM15, DDX18, CISD2, NDST2, SOCS5, NUDT9, TOMM70, MEFV, CASD1, DIP2B, WDHD1, SGCD, FAM162A, WDR87, LEO1, INSYN2B, SSBP4, ZNF638, IARS1, PTGER1, NDE1, TMCO1, SDC1, PRKCQ, DYNC2H1,
SCARNA2, ZBBX, MIR221, GALK2, MIRLET7A1, GOSR1, CYB5B, COG8, CETN4P, LRRC8C-DT, CCND1, BUD23, TSSK6, ARMC5, GJD4, SLC39A1, ZNF337, RPL3, MTIF2, AP4B1, EDAR, POMT2, PALM3, DCAF11, ABLIM3,
TM9SF3, TMEM106A, RUBCN, DGKH, SRF, PIN1, ALG13, FANCM, MIRLET7F2, ARPP19, GPD1, SNORD110, SCN9A, DRAM1, ARHGDIA, SETD1A, RPS27, CCDC142, GNPDA2, PRADC1, NIP7, TRAM1, DNAJC30, SPATS2L, HNRNPA1P10,
P4HTM, CSTF2, DNAJC11, COIL, PRDM4, FYN, MOGS, RGS9, IGFBP5, SLC31A2, ZNF280C
